Organism: Homo sapiens
Source: Enrichr library DepMap CRISPR GeneDependency CellLines 2023
Set type: genes whose CRISPR knockout reduces the fitness of a cancer cell line
Resource: https://depmap.org/

Genes (478):
AARS2, ADAT3, ADSS2, AGAP9, AHCYL1, AIFM1, ALAD, ANAPC13, ANKRD49, ANKRD52, ANXA8L1, AP1G1, ARHGAP11A, ARHGAP21, ARID1A, ARID4B, ASCC3, ASPM, ATIC, ATP5PF, ATP6V0A1, AURKAIP1, BAP1, BARD1, BCAP31,
BCS1L, BIRC6, BRAT1, BRCA1, BRCA2, BRPF1, BTBD9, C17orf58, C18ORF21, C1QBP, C9orf78, CAD, CAMLG, CAND1, CARM1, CATSPER1, CCDC12, CCDC32, CCDC51, CDC25A, CDC42SE1, CDK6, CEACAM6, CEP295, CEP85,
CIT, CITED4, CMIP, CNBD2, CNOT9, COA3, COA5, COA7, COASY, COG2, COG4, COIL, COQ2, COQ5, COQ7, COX10, COX11, COX14, COX15, COX4I1, COX6B1, COX6C, COX8A, CPAMD8, CPAP,
CPOX, CTNNB1, CXXC1, CYB5R4, CYC1, DCP2, DDRGK1, DDX17, DERL1, DHODH, DHX30, DICER1, DLD, DLST, DMRTC2, DNAJB12, DPH1, DROSHA, DUXA, E2F1, E2F3, EARS2, EGFR, EHMT2, EIF4ENIF1,
EIF5B, ELAVL1, EMC4, ENO1, EPOP, ERAL1, ERBB2, ESCO2, EXOC2, EXOC8, FAF2, FAM168A, FAM50A, FANCF, FANCM, FAR1, FARS2, FASTKD5, FCHO2, FDX1, FMNL1, FOSL1, FPGS, GART, GCSH,
GET1, GFM1, GFM2, GLMN, GLRX3, GLRX5, GLS, GMNN, GOT2, GPATCH1, GPI, GTF3C6, H2BC26, H4C16, HAP1, HAPLN4, HARS2, HBS1L, HCCS, HIGD2A, HJV, HK2, HMBS, HNRNPD, HNRNPR,
HSD17B10, HSF1, HUS1, IBA57, ICE2, IDH3A, IGF1R, IMMT, IMPDH2, INTS10, IPPK, IREB2, ISCA1, ISYNA1, ITPK1, JUNB, KAT14, KAT2A, KATNB1, KCNJ9, KCNK13, KCTD10, KIF18B, KIF22, KIFBP,
KLF5, KMT5B, KRAS, LAMTOR4, LARS2, LCN15, LDLR, LENG1, LGALS7B, LIAS, LIG1, LIN54, LST1, LTB4R, MANF, MBNL1, MECR, MED10, MED19, METTL15, METTL17, MGAT1, MIMS1, MIOS, MIPEP,
MKRN1, MLX, MOG, MRM2, MRPL12, MRPL13, MRPL14, MRPL15, MRPL16, MRPL17, MRPL18, MRPL2, MRPL22, MRPL28, MRPL3, MRPL40, MRPL44, MRPL46, MRPL48, MRPL50, MRPL54, MRPL9, MRPS17, MRPS18B, MRPS2,
MRPS25, MRPS26, MRPS27, MRPS28, MRPS30, MRPS31, MRPS33, MRPS35, MRPS6, MRPS7, MRPS9, MTERF3, MTHFD1, MYBL2, MYO15A, MYO9B, NAF1, NAMPT, NARS2, NASP, NCOA4, NDUFA1, NDUFA10, NDUFA13, NDUFA2,
NDUFA5, NDUFA6, NDUFA8, NDUFAF3, NDUFAF4, NDUFAF7, NDUFB11, NDUFB2, NDUFB4, NDUFB5, NDUFB6, NDUFB8, NDUFC1, NDUFS1, NDUFS2, NDUFV2, NFE2L2, NFU1, NFYA, NIPAL2, NIPBL, NME2, NME6, NMNAT1, NOA1,
NPEPPS, NR2C2AP, NSMCE1, NSUN4, NUP35, NUP58, NUTM2A, NXT1, OR2T2, OR4K1, ORC2, OVGP1, PABIR1, PALB2, PARL, PARS2, PC, PCYT2, PDE12, PDSS1, PDZD4, PET117, PFAS, PGLS, PGP,
PHF12, PIK3CA, PIK3R4, PITRM1, PNKP, POLG2, POLR1G, POLR2M, POLR3D, PPA2, PPME1, PPP6C, PRAMEF18, PRCC, PRDM10, PRDX2, PRKRIP1, PRORP, PRPF39, PRR7, PRRC2A, PSMG1, PTCD1, PTDSS1, PTK2,
PTMS, PXN, PYURF, QRSL1, RAB10, RAB6A, RAB7A, RABIF, RANBP1, RARS2, RB1CC1, RBM10, RBM15, RBM33, RBM34, RCC1L, RDM1, REV3L, RFK, RGP1, RHOF, RHPN1, RNF168, RNF40, RPP25L,
RPUSD3, RPUSD4, RRAGA, RSPH9, RTN4IP1, RTRAF, RUNX2, SCG5, SCYL1, SDHAF1, SEPHS2, SETD1B, SETD2, SETD5, SFTA2, SHLD2, SIGLEC11, SIMC1, SLC25A26, SLC25A37, SLC25A38, SLC25A41, SLC25A42, SLC2A1, SLC30A9,
SLC33A1, SLC39A10, SLC3A2, SLC4A7, SLFNL1, SLIRP, SMARCA2, SMIM7, SMS, SNRPA, SPAG5, SPIC, SPINT1, SRRM2, SSBP1, STAMBP, STARD7, STEEP1, STRIP1, STX4, STXBP3, SUCO, SUGP2, TADA2A, TAF13,
TAF1D, TAF3, TAF6L, TBC1D10C, TBL1XR1, TCERG1, TEFM, TEN1, THRAP3, TIMMDC1, TIPARP, TKT, TLCD1, TLN1, TMEM167A, TMEM50B, TMSB10, TMX2, TOX4, TP53I13, TPK1, TRIT1, TRMT10C, TRMT6, TRUB2,
TSEN34, TTC7A, TUBB4B, TUBG2, TWF1, TWNK, TXNRD1, UAP1, UBA5, UBA6, UBE2S, UBIAD1, UBR5, UFL1, UFM1, UMPS, UQCC1, UQCC2, UQCC3, UQCR10, UQCRB, UQCRQ, USP1, USP14, USP15,
USP19, UTP14A, UXS1, VEZT, VMA21, VPS16, VPS53, WAC, WARS2, WASHC3, WDR48, WDR73, WDTC1, XPR1, XRCC2, XYLT2, YEATS2, YPEL1, ZC3H13, ZFC3H1, ZFP36L1, ZFP69, ZNF486, ZNF593, ZNF622,
ZNHIT1, ZRANB2, ZZZ3

Gene list: NCI-H322
